Organism: Homo sapiens
Source: ChEA3 tissue library, innate immunity
Content: genes co-expressed with the factor in samples of this tissue

Co-expressed genes (300):
EDAR TRBV18 TRBV4-3 CD3E SIRPG TRBV5-1 CCR8 FAAH2 TC2N TRAV8-2 LEF1 KIR3DL1 TRAV23DV6 TRAV8-1 TRBV4-2 TRDV1 TRBV6-4 TRAV8-4 TRBV9 TRAV1-1 REG4 RP3-477M7.5 RP11-402J7.2 KLRC2 ZAP70
TRAV13-2 TRBV12-4 TRBV5-4 TRBV5-5 ITK TRBC2 TRAV14DV4 TRBV7-7 RCAN3 TRAV1-2 TRBC1 TRAV38-1 TRBV4-1 TRBV6-5 TRAC TESPA1 CD40LG TRBV27 TRAV8-3 TRAV12-2 GVINP1 TRAV20 KIR2DS2 TRBV29-1 TRAV3
TRBV6-3 TRAV12-1 LL22NC03-24A12.9 TRAV17 TRBV6-2 NLRC3 RP11-693N9.2 CD3G TRBV7-9 KLRC3 TRAV6 GIMAP5 TRBV23-1 KLRK1 GIMAP7 ZNF101 KIR3DL2 TRAV38-2DV8 IGKV1D-33 TRBV20-1 SH2D2A KIR2DL3 TRBV3-1 CRBN ZNF430
TRAV16 CDC42SE2 RP11-61L23.2 IL2RG TRAV12-3 GZMK CCR4 TRDV2 DMAC2L GATA3 TCAF2 TRBV5-7 BROX BLOC1S3 TNFRSF25 SLFN12L TXK TRBV19 MIER1 BTN3A2 TRAPPC2 SAMD3 ALG11 BTN3A1 PYHIN1
TRAV26-1 TRAV13-1 TRBV11-1 LAX1 TOX4 PIP4K2A BTN3A3 SH2D1B TRAV29DV5 SKIL KIR2DL2 TRBV5-6 RP11-75L1.2 TRBV6-1 MAL POLR1HASP TRAV27 TRAV19 KLRD1 KLRB1 TRGV9 CYP20A1 TAF8 FOXP1 ARRDC5
KLRC1 APOBEC3D TTC39C JAK3 TRAV8-6 HELB PRKCQ ZNF506 KIR2DP1 TRBJ2-4 MRE11 BCL10 C1orf56 TRAV2 LYRM7 ZNF284 INIP C16orf54 GNLY B4GALNT2 EYA3 ZNF765 TRBV24-1 UBASH3A PARP15
CTC-523E23.10 NOG MTPAP FBXO48 GIMAP2 FAM177B VTI1A FOXP3 PSME2 RP11-686D22.10 DR1 ZNF345 CLK4 DKK2 LRRC57 PGBD2 STAT1 TIMM23B SPRYD4 CTSW C6orf62 CAPZA1 TRBV28 WHAMMP3 ZNF831
TCEANC UBE2L6 NUDT19 TTC6 ACSL6 ZNF37A SDR42E1 OCIAD2 IL2RB PHACTR2 DNAJC19P2 CASP2 SAR1B APOBEC3C ERAP2 HMBOX1 STX17 SLC25A45 AC008686.1 TMEM204 PSME1 RP13-346H10.2 ING3 OR10AH1P TRAV9-2
CNOT6L STAG3L3 RASSF6 INPP5B SENP5 PRXL2C GABPB2 PCED1B SNX27 NUP88 IGHD VRK3 PKD1L2 RP11-142I2.1 BET1 NUGGC ZNF426 TRBV3-2 KDM6A TRBV21-1 CASP8 NME6 CCR7 HLA-E CRYBG1
ARB2BP TRMT10B CEACAM1 FLT3LG RASGRP1 HYKK TRAV10 SLAMF6 ECD OMA1 LINS1 CD69 EIF2S3 SPATA6L SP110 CARINH ASPA RP11-624J6.2 OR7D2 SLC25A53 TCAF2P1 ZC3HAV1 IRF1 TRBV7-4 AEBP2
GNL3L HYPK ASB8 RAPGEF6 TRAV39 CLEC2D SLC30A7 CRACR2A RP11-252A24.2 SEPTIN1 CCDC200 NDUFA9 LCOR CYSLTR1 ANKRD44 KIR2DL1 RBM48 RHOH ZNF383 RP11-15G8.1 ATG10 CA5B CNOT9 QRSL1 STAP1
SP100 ARHGAP15 SLC28A2 PPP1R11 TANK ZNF7 NANOGP1 TPRXL KIN NCR3LG1 IL18RAP GMEB1 PATJ IL12RB1 UGT8 TRIM38 THUMPD1 ZNF500 TMPRSS2 TRAF3IP3 MTRFR DLEU1 TRIM22 ZNF429 CCDC144CP

Transcription factor: TCF7 (transcription factor 7)
